GO term: ATP-dependent topological DNA co-entrapment activity
Species: Schizosaccharomyces pombe
Database: Gene Ontology annotations
Description: A DNA binding activity in which a protein complex interacts with at least one DNA duplex to encircle the DNA molecules with a loose fitting ring.
Identifier: GO:0061776
Synonyms: ATP-dependent ring closure activity
Parent terms: is a double-stranded DNA binding
Aspect: molecular function
Evidence codes: EXP inferred from experiment; IDA direct assay; ISS sequence or structural similarity; NAS non-traceable author statement

Genes annotated directly (14):
- cnd1 (condensin complex non-SMC subunit Cnd1): contributes to, EXP PMID:37820734
- cnd2 (condensin complex non-SMC subunit Cnd2): contributes to, EXP PMID:28988770; EXP PMID:37820734
- cnd3 (condensin complex non-SMC subunit Cnd3): contributes to, EXP PMID:28988770; EXP PMID:37820734
- cut14 (condensin complex SMC subunit Smc2): contributes to, EXP PMID:37820734
- cut3 (condensin complex SMC subunit Smc4): contributes to, EXP PMID:37820734
- nse4 (non-structural maintenance of chromosome element 4): contributes to, NAS
- psc3 (mitotic cohesin complex non-SMC subunit Psc3): contributes to, IDA (part of mitotic sister chromatid cohesion) PMID:26687354
- psm1 (cohesin subunit Psm1): contributes to, IDA (part of mitotic sister chromatid cohesion) PMID:26687354; EXP PMID:33176147
- psm3 (cohesin subunit Psm3): contributes to, IDA (part of mitotic sister chromatid cohesion) PMID:26687354; EXP PMID:33176147
- rad21 (mitotic cohesin complex non-SMC subunit Rad21): contributes to, EXP PMID:33176147
- rec11 (meiotic cohesin complex STAG protein Rec11): contributes to, ISS
- rec8 (meiotic cohesin complex kleisin subunit Rec8): enables, EXP (part of meiotic centromeric cohesion protection in anaphase I) PMID:20383139
- smc5 (Smc5-6 complex SMC P-loop ATPase subunit Smc5): contributes to, NAS
- smc6 (Smc5-6 complex SMC P-loop ATPase subunit Smc6): contributes to, NAS
